Organism: Mus musculus
Source: Mouse Genome Informatics, Mammalian Phenotype annotations of single-gene genotypes

Genes whose perturbation gives this phenotype (9):
- Ankrd31 (ankyrin repeat domain 31): Ankrd31<em1Sky>/Ankrd31<em1Sky> PMID:31003867
- Cpeb3 (cytoplasmic polyadenylation element binding protein 3): Cpeb3<em1Gaoxu>/Cpeb3<em1Gaoxu> PMID:34930897
- Cyp7b1 (cytochrome P450, family 7, subfamily b, polypeptide 1): Cyp7b1<tm1Lth>/Cyp7b1<tm1Lth> PMID:15710898
- Gclm (glutamate-cysteine ligase, modifier subunit): Gclm<tm1Tjka>/Gclm<tm1Tjka> PMID:26083875
- Kif18a (kinesin family member 18A): Kif18a<gcd2>/Kif18a<gcd2> PMID:16822657
- Lhx8 (LIM homeobox protein 8): Lhx8<tm1Lmgd>/Lhx8<tm1Lmgd> PMID:29329412
- Mcm9 (minichromosome maintenance 9 homologous recombination repair factor): Mcm9<Gt(AW0655)Wtsi>/Mcm9<Gt(AW0655)Wtsi> PMID:21987787
- Taf4b (TATA-box binding protein associated factor 4b): Taf4b<tm1Rtj>/Taf4b<tm1Rtj> PMID:19684329
- Tmco1 (transmembrane and coiled-coil domains 1): Tmco1<tm1Tsta>/Tmco1<tm1Tsta> PMID:29467381

Phenotype: premature ovarian failure
cessation of ovarian function occurring at an earlier than expected age
Identifier: MP:0031020
Synonyms: accelerated loss of ovarian function; early cessation of ovarian function; precocious ovarian failure
Parent terms: is a abnormal ovary physiology; is a early reproductive senescence
